# VSX1 (visual system homeobox 1)

Organism: Homo sapiens
Source: ChEA3 tissue library, innate immunity
Content: genes co-expressed with the factor in samples of this tissue

Co-expressed genes (300):
TMEM233, DUXAP7, ACER1, PCDHGA8, DNAJC22, CASP14, PRORY, ACTL11P, KRTAP9-6, PPIAP29, STMND1, BNIP3P37, TPTE2P6, FRMD1, KNG1, CCNJP2, SPATA31C1, AC105339.1, SIAH3, USHBP1, RP11-648O15.1, SLC36A3, C6orf141, DYDC1, AC004381.8,
RP11-291L19.1, CDHR4, FSD2, C4BPA, PDE6A, MYPN, EYS, FABP2, CDH15, RIPPLY3, SSX1, SPDYE20P, RP13-130D24.1, SLC30A2, CTC-539A10.7, INSL6, RP11-111F16.2, GUSBP2, AMER3, ZNF726, CTC-281F24.3, C7, USP9YP3, IZUMO2, AL132640.1,
PLA2G4D, TMC1, RP11-165H4.2, ERVMER34-1, RP11-697E2.9, ARIH2OS, PANO1, CEACAM5, ZNF626, ACSM6, ZCWPW1, ZNF429, RP11-678D18.1, CCDC83, RP5-1198O20.5, AL360294.1, RP11-290L7.5, ACSM2A, AL365202.1, EFCAB10, CDK4P1, CLDN9, MS4A10, RP11-44D5.1, ICA1L,
AC005176.2, ASIC4, SHISAL2A, ENPP6, AC007163.1, AC096775.2, CD160, RP11-493E3.1, MTND6P18, SCNN1A, SEC14L3, CTD-2369P2.10, WNT7B, RPL30P7, LGALS14, HMGB1P39, SEPTIN12, POM121L7P, ADARB2, RPL7AP4, SLC14A2, FER1L5, CYCSP27, ARSL, RP11-104C4.6,
LDHAL6A, SPACA7, OR10G3, RP11-460G11.2, ESRRG, RP11-515E23.1, ATP6V1G1P6, AC092638.2, SPAG11B, RP11-51L5.3, RP13-483F6.2, AC092106.2, CYCSP48, RP11-758G22.1, RP11-133L14.2, CYCSP1, METTL24, CYCSP38, RP1-138B7.4, RASSF6, RP11-497J7.2, OFCC1, RP11-404K5.1, CTD-2301A4.1, NMUR1,
RP1-19N1.1, NRIP2, ZNF99, ADIPOR1P2, ZYG11A, RP1-128O3.5, FCF1P5, RP11-422P24.9, RP11-613G13.1, AC005154.8, ARF4P4, TXNL1P1, LRRC74B, RP1-283E3.4, MTND4LP5, CYP2W1, GPR142, C8orf34, SLC6A11, RP11-118D22.3, GRAPL, AC007326.1, EFCAB6, PGPEP1L, KLB,
TMCO2, AC055733.1, GHRL, CFAP97D1, RP11-509P12.1, CH17-39B16.2, AC093698.1, CLEC3A, B3GALT5, RPS4XP16, RP11-58E21.1, CYP4A11, ZNF799, SLC36A2, RPL34P1, DNAH2, PKMP3, TRIM61, ONECUT3, ZNF665, GJB7, RP11-444E17.6, ACSM3, BTNL9, AC114776.1,
PGAM1P12, RP11-696L21.2, AC012066.1, AC006014.8, OR7A5, RP11-804H8.5, RSPH10B, NANOG, RSPH10B2, ANKRD65, RPS4XP15, LDLRAD1, NPM1P41, ZNF875, RPSAP36, RP1-152L7.9, WDR87, ALOX15P2, RP11-544A12.5, PRR29, COX6B1P1, RPL22P11, OR6M1, PLEKHS1, RTBDN,
KCNA7, C12orf60, KRT17P7, DAZAP2P1, RAP1BP3, RP11-264F23.1, AL353662.1, CEACAM22P, COX10, C12orf42, AC016712.1, GALR1, CRIPTO, EPS15P1, LDHBP1, CCDC198, RPS3AP44, RPL31P7, POTEI, GALNT15, PAEP, RP11-1348G14.1, RP3-406A7.3, AC026248.1, OLA1P3,
GLRA3, SEC14L6, ANKRD62, RP11-570L14.1, RPL39P36, RP5-890O15.3, ENPP3, PPT2, POLN, CCDC38, KIR3DX1, RP11-551L14.4, MTCO3P21, SAXO5, ABCC13, AL022397.1, RAET1K, LINC00680, ACBD4, RP11-124L9.1, CFAP418, ALOX12P2, SACK1F, GYG2P1, GLIPR1L2,
PLA2G4F, DTWD1, RP11-646I6.3, MYCBPAP, GDA, IGHM, SLC5A5, ARSF, RP11-74M13.4, DCDC1, RP1-95L4.3, ATP1A4, RPL35P4, RPS2P52, RP11-339B9.1, RP11-452D2.2, SETP3, FCRL2, AC114755.4, LRRC10, PRKN, RP11-366L18.1, ZNF599, ACTG1P23, GLYATL2,
RP11-231P20.2, GALNTL5, TMEM40, AC005255.3, RP11-99A14.1, MAGEA10, ELF3, MTND5P9, COX6B2, TMEM105, ROCK1P1, MANSC1, PPIAP25, RPL10P14, BBIP1, AGXT, IGSF9, XXBAC-B33L19.15, ZNF789, RNF212, PYGM, EPPIN, DMBT1L1, DGKB, ZKSCAN3
